Organism: Homo sapiens
Source: Enrichr library Achilles fitness
Set type: genes whose shRNA knockdown changes the fitness of a cancer cell line more than in other lines
Resource: http://www.broadinstitute.org/achilles

Fitness increased (306):
RBM26-AS1, DNAJB13, ZMIZ1, GREB1, CD81, ARCN1, BCR, IFNL3, DDAH1, LPP, TRPV3, SF3A1, RNF138, LOC440704, ARL16, HMMR, EIF2S2, TRPC3, MS4A8, ZC3H18, SNW1, DGCR2, NCBP2, DCP1B, RPA3,
HSCB, ZNF619, DCLRE1B, MCMDC2, TOMM40, LOC256880, LAMP1, PRPF18, BTN2A3P, RAB27A, CCNK, ECHS1, RFPL1S, ADORA2A-AS1, PPP1R8, PRPF38B, ACP6, UTP23, LOC283299, RFC4, ZNF204P, DNAJA3, SUPT6H, DCAF16, PAX9,
POP7, EGR2, RAB23, NAIP, INE2, COA8, SFPQ, RAB31, NUMA1, GTF2IRD1, IPO9, ABRAXAS1, SRRT, TCL1A, UTP14C, PARVA, OR2AK2, EGFEM1P, FOXP2, KIR2DS4, ZNF624, EHBP1, NR4A3, ZBTB18, AP2S1,
SRP19, ZNF48, MICOS10, VPS37A, YARS2, C1orf167, NEDD8, GPS1, CFLAR, FDPS, ATAD3C, PNPT1, SNRPB, ACADL, DHX33, WNT4, MBD2, ECEL1, IQCC, DMAP1, KRT1, CYP17A1, ALDH3B1, ASL, RUNDC1,
POLR3G, NAA10, ALG8, OR56B1, PPM1B, CHRNA5, SCIN, CCL25, PTCD1, IFNL2, GPR19, SUB1, TEC, MS4A2, EIF6, ADRA2A, APOA5, RHOA, HNRNPK, PAK2, C6orf132, CAMKK2, AP3M1, CDKN1A, FXYD7,
PRSS48, FIP1L1, H2AZ1, SF3A2, PRPF38A, PSMC4, SGSM1, EFTUD2, GZMH, PSMB3, L1TD1, MASTL, NDUFA10, MAX, ZNF766, COQ10B, ZNF252P, ZNF136, GAREM2, KLHL27, CLCNKB, SLC35E1, ACO2, SF3B4, DDX19B,
MCOLN2, SYT13, PGD, SLC2A5, ANAPC2, ITGB3BP, COPZ1, ATP1B1, ZFP90, DR1, NUP205, ZNF345, HNF4G, FBN2, LIN28A, SRI, DGKH, RTL10, CD1C, XIST, DNM1P46, SRSF10, TTPA, PPP4C, LILRA3,
NLRP3, ZNF829, ZNF702P, TUBGCP4, MRI1, LOC100131257, MICU1, NAA16, CHRNG, NUB1, ZSCAN32, TLE3, NEDD4, GTPBP4, TTLL1, WDR82, PDP2, POLR2C, PLPP4, CCT5, GRIN3A, BEND2, STARD8, ZG16, POLE,
ABCB7, FDPSP2, DARS1, LSM3, DIAPH2, ZNF137P, ROGDI, AEBP1, ZNF44, SRSF1, PHC3, OSGEP, FOSL2, PTPN11, PSMA7, TCTN1, ISL1, RBBP4, MRPL38, LOC100507079, ELMOD1, SEC13, SLC16A6, MC4R, POLA1,
QPRT, MRPL37, ZHX3, ARSD, ANXA4, ZNF561, MLKL, LOC100294362, PTPN14, EPCIP, OR3A1, GNB4, HLA-DQB2, CXCR2, DYNLL1, DHX16, PSMA2, BMP6, RNF19B, PAX4, SLC23A1, FAM177A1, TIPE3, TFRC, HACD3,
LIMD1, RUBCN, ITGB1, RAB6B, RAB11FIP4, RBM17, TRAIP, MECR, LEO1, SLC5A3, SSRP1, EIF2B2, SYT11, TRIP13, EIF2B3, PRXL2A, ATP5MF-PTCD1, CCDC198, SUZ12, PURA, C2orf15, DMC1, LLPH, CA5B, CUL1,
PPTC7, KRR1, FLCN, CHRNB1, LOC285819, TSIX, NUP214, PABIR3, ZNF160, VCP, PAQR5, SNRPG, STON2, LOC100129518, S1PR3, AKR1B10, SLC37A1, LOC440700, LOC100506499, LINC00102, NUP93, ERBIN, ERLIN2, DTWD2, FAM20A,
LOC389834, LOC729732, ZNF222, MED14, CRCP, FAS

Fitness decreased (100):
- ACAT1 (acetyl-CoA acetyltransferase 1)
- ADARB2 (adenosine deaminase RNA specific B2 (inactive))
- ALKBH7 (alkB homolog 7, RNA demethylase)
- ANXA8 (annexin A8)
- ANXA8L1 (annexin A8 like 1)
- ARHGAP26 (Rho GTPase activating protein 26)
- B4GALNT4 (beta-1,4-N-acetyl-galactosaminyltransferase 4)
- BMPR2 (bone morphogenetic protein receptor type 2)
- BST1 (bone marrow stromal cell antigen 1)
- CALML5 (calmodulin like 5)
- CBS (cystathionine beta-synthase)
- CBX7 (chromobox 7)
- CCKBR (cholecystokinin B receptor)
- CCL19 (C-C motif chemokine ligand 19)
- CCR7 (C-C motif chemokine receptor 7)
- CDH13 (cadherin 13)
- CELSR1 (cadherin EGF LAG seven-pass G-type receptor 1)
- CHFR (checkpoint with forkhead and ring finger domains)
- CHRNB2 (cholinergic receptor nicotinic beta 2 subunit)
- COG3 (component of oligomeric golgi complex 3)
- CUL3 (cullin 3)
- CYBRD1 (cytochrome b reductase 1)
- D2HGDH (D-2-hydroxyglutarate dehydrogenase)
- DBN1 (drebrin 1)
- DDX4 (DEAD-box helicase 4)
- DSTYK (dual serine/threonine and tyrosine protein kinase)
- DUS3L (dihydrouridine synthase 3 like)
- EBAG9 (estrogen receptor binding site associated antigen 9)
- EDAR (ectodysplasin A receptor)
- EHMT2 (euchromatic histone lysine methyltransferase 2)
- EMD (emerin)
- ENPP6 (ectonucleotide pyrophosphatase/phosphodiesterase 6)
- EPHA5 (EPH receptor A5)
- ERCC1 (ERCC excision repair 1, endonuclease non-catalytic subunit)
- ESCO1 (establishment of sister chromatid cohesion N-acetyltransferase 1)
- FGD1 (FYVE, RhoGEF and PH domain containing 1)
- FH (fumarate hydratase)
- FOXK1 (forkhead box K1)
- GALNT13 (polypeptide N-acetylgalactosaminyltransferase 13)
- GLYR1 (glyoxylate reductase 1 homolog)
- GPR143 (G protein-coupled receptor 143)
- GPR31 (G protein-coupled receptor 31)
- GTPBP3 (GTP binding protein 3, mitochondrial)
- HAUS1 (HAUS augmin like complex subunit 1)
- HMSD (histocompatibility minor serpin domain containing)
- HTR1E (5-hydroxytryptamine receptor 1E)
- IFT27 (intraflagellar transport 27)
- IL1R1 (interleukin 1 receptor type 1)
- INPP5A (inositol polyphosphate-5-phosphatase A)
- IVNS1ABP (influenza virus NS1A binding protein)
- KIF5B (kinesin family member 5B)
- KYNU (kynureninase)
- LMNA (lamin A/C)
- LPAR2 (lysophosphatidic acid receptor 2)
- LRP3 (LDL receptor related protein 3)
- LRRFIP2 (LRR binding FLII interacting protein 2)
- NEK11 (NIMA related kinase 11)
- NTRK3 (neurotrophic receptor tyrosine kinase 3)
- ORM1 (orosomucoid 1)
- PAN3 (poly(A) specific ribonuclease subunit PAN3)
- PARP6 (poly(ADP-ribose) polymerase family member 6)
- PCCA (propionyl-CoA carboxylase subunit alpha)
- PEX1 (peroxisomal biogenesis factor 1)
- PLAAT1 (phospholipase A and acyltransferase 1)
- PLOD3 (procollagen-lysine,2-oxoglutarate 5-dioxygenase 3)
- PMS2 (PMS1 homolog 2, mismatch repair system component)
- PNPLA6 (patatin like domain 6, lysophospholipase)
- PPP1R12A (protein phosphatase 1 regulatory subunit 12A)
- PRICKLE1 (prickle planar cell polarity protein 1)
- PRKN (parkin RBR E3 ubiquitin protein ligase)
- RNF168 (ring finger protein 168)
- RPL22 (ribosomal protein L22)
- RRAGC (Ras related GTP binding C)
- S100A4 (S100 calcium binding protein A4)
- SACS (sacsin molecular chaperone)
- SCNN1G (sodium channel epithelial 1 subunit gamma)
- SLC37A2 (solute carrier family 37 member 2)
- SOS2 (SOS Ras/Rho guanine nucleotide exchange factor 2)
- SOX18 (SRY-box transcription factor 18)
- SSX2 (SSX family member 2)
- SSX2B (SSX family member 2B)
- STAT5A (signal transducer and activator of transcription 5A)
- SULF1 (sulfatase 1)
- TAS2R42 (taste 2 receptor member 42)
- TEAD1 (TEA domain transcription factor 1)
- TESMIN (testis expressed metallothionein like protein)
- THNSL1 (threonine synthase like 1)
- THRB (thyroid hormone receptor beta)
- TMED6 (transmembrane p24 trafficking protein 6)
- TMPRSS13 (transmembrane serine protease 13)
- TRIB3 (tribbles pseudokinase 3)
- TRIM24 (tripartite motif containing 24)
- TXNDC8 (thioredoxin domain containing 8)
- UGT2B15 (UDP glucuronosyltransferase family 2 member B15)
- UIMC1 (ubiquitin interaction motif containing 1)
- UMODL1 (uromodulin like 1)
- VAPA (VAMP associated protein A)
- ZEB2 (zinc finger E-box binding homeobox 2)
- ZNF493 (zinc finger protein 493)
- ZNF521 (zinc finger protein 521)

Gene set: IGR39-skin
